Organism: Homo sapiens
Source: Harmonizome dataset InterPro Predicted Protein Domain Annotations
Set type: protein domain
Association: protein-protein domain associations by sequence similarity to domain signatures
Measurement: association by computational motif search

Genes (9):
- DNAJA1 (DnaJ heat shock protein family (Hsp40) member A1)
- DNAJA2 (DnaJ heat shock protein family (Hsp40) member A2)
- DNAJA3 (DnaJ heat shock protein family (Hsp40) member A3)
- DNAJA4 (DnaJ heat shock protein family (Hsp40) member A4)
- DNAJB1 (DnaJ heat shock protein family (Hsp40) member B1)
- DNAJB11 (DnaJ heat shock protein family (Hsp40) member B11)
- DNAJB13 (DnaJ heat shock protein family (Hsp40) member B13)
- DNAJB4 (DnaJ heat shock protein family (Hsp40) member B4)
- DNAJB5 (DnaJ heat shock protein family (Hsp40) member B5)

Gene set: HSP40/DnaJ peptide-binding
Link: https://www.ebi.ac.uk/interpro/entry/IPR008971
